Gene set: Hereditary hyperekplexia
Species: Homo sapiens
Database: Enrichr library Rare Diseases AutoRIF Gene Lists
Set type: genes associated with a disease
Resource: https://amp.pharm.mssm.edu/geneshot/

Genes (98):
- HBA1 (hemoglobin subunit alpha 1)
- COIL (coilin)
- AMN (amnion associated transmembrane protein)
- GAD2 (glutamate decarboxylase 2)
- C3 (complement C3)
- GABRA1 (gamma-aminobutyric acid type A receptor subunit alpha1)
- HLA-DRB1 (major histocompatibility complex, class II, DR beta 1)
- GPHN (gephyrin)
- GABRG2 (gamma-aminobutyric acid type A receptor subunit gamma2)
- PTPRN (protein tyrosine phosphatase receptor type N)
- CSF1 (colony stimulating factor 1)
- MAL (mal, T cell differentiation protein (MAL blood group))
- EMD (emerin)
- HLA-B (major histocompatibility complex, class I, B)
- ABO (ABO, alpha 1-3-N-acetylgalactosaminyltransferase and alpha 1-3-galactosyltransferase)
- BCR (BCR activator of RhoGEF and GTPase)
- TSEN54 (tRNA splicing endonuclease subunit 54)
- DPP6 (dipeptidyl peptidase like 6)
- REN (renin)
- SUOX (sulfite oxidase)
- SRI (sorcin)
- CD46 (CD46 molecule)
- NUCLEOLIN (nucleolin multifunctional protein)
- TRAK1 (trafficking kinesin protein 1)
- WBP2 (WW domain binding protein 2)
- HLA-DQB1 (major histocompatibility complex, class II, DQ beta 1)
- SLC6A5 (solute carrier family 6 member 5)
- GAN (gigaxonin)
- KY (kyphoscoliosis peptidase)
- MICA (MHC class I polypeptide-related sequence A)
- GRINA (glutamate ionotropic receptor NMDA type subunit associated protein 1)
- CBS (cystathionine beta-synthase)
- ITCH (itchy E3 ubiquitin protein ligase)
- STS (steroid sulfatase)
- ARHGEF1 (Rho guanine nucleotide exchange factor 1)
- STRADA (STE20 related adaptor alpha)
- ARHGEF9 (Cdc42 guanine nucleotide exchange factor 9)
- ACSL1 (acyl-CoA synthetase long chain family member 1)
- MAK (male germ cell associated kinase)
- ATP1A3 (ATPase Na+/K+ transporting subunit alpha 3)
- C2 (complement C2)
- CBLIF (cobalamin binding intrinsic factor)
- MSC (musculin)
- GSK3B (glycogen synthase kinase 3 beta)
- SLA (Src like adaptor)
- BIN1 (bridging integrator 1)
- IDS (iduronate 2-sulfatase)
- POMC (proopiomelanocortin)
- RHO (rhodopsin)
- CDR2 (cerebellar degeneration related protein 2)
- FH (fumarate hydratase)
- ATXN3 (ataxin 3)
- CTNNB1 (catenin beta 1)
- ECD (ecdysoneless cell cycle regulator)
- RAN (RAN, member RAS oncogene family)
- SPR (sepiapterin reductase)
- SEC24D (SEC24 homolog D, COPII component)
- KIT (KIT proto-oncogene, receptor tyrosine kinase)
- CSF1R (colony stimulating factor 1 receptor)
- PRKN (parkin RBR E3 ubiquitin protein ligase)
- MARCO (macrophage receptor with collagenous structure)
- CRH (corticotropin releasing hormone)
- ASNS (asparagine synthetase (glutamine-hydrolyzing))
- CD4 (CD4 molecule)
- TRIO (trio Rho guanine nucleotide exchange factor)
- CLPTM1 (CLPTM1 regulator of GABA type A receptor forward trafficking)
- TG (thyroglobulin)
- TPO (thyroid peroxidase)
- HSD17B4 (hydroxysteroid 17-beta dehydrogenase 4)
- GLRB (glycine receptor beta)
- HSD17B2 (hydroxysteroid 17-beta dehydrogenase 2)
- CLN3 (CLN3 lysosomal/endosomal transmembrane protein, battenin)
- GAD1 (glutamate decarboxylase 1)
- MED1 (mediator complex subunit 1)
- OSCAR (osteoclast associated Ig-like receptor)
- CHIA (chitinase acidic)
- GLRA1 (glycine receptor alpha 1)
- CEACAM5 (CEA cell adhesion molecule 5)
- TOR1A (torsin family 1 member A)
- MAG (myelin associated glycoprotein)
- SMS (spermine synthase)
- SLC6A9 (solute carrier family 6 member 9)
- ERG (ETS transcription factor ERG)
- HPX (hemopexin)
- SLC7A10 (solute carrier family 7 member 10)
- AMPH (amphiphysin)
- TTN (titin)
- SREBF2 (sterol regulatory element binding transcription factor 2)
- MTM1 (myotubularin 1)
- ARHGAP26 (Rho GTPase activating protein 26)
- ALDH5A1 (aldehyde dehydrogenase 5 family member A1)
- IGLON5 (IgLON family member 5)
- C7 (complement C7)
- GABARAP (GABA type A receptor-associated protein)
- DMD (dystrophin)
- LGI1 (leucine rich glioma inactivated 1)
- CA1 (carbonic anhydrase 1)
- NOTO (notochord homeobox)
